lung-brain developmental disorder
Saccharomyces cerevisiae S288C, Alliance of Genome Resources disease annotations

A syndrome characterized by early-onset respiratory distress, chronic hypoxemia, diffuse parenchymal lung abnormalities on chest imaging, and developmental delay, with speech and language development more severely affected, that has material basis in homozygous or compound heterozygous mutations in the TMEM63B gene on chromosome 6p21.

Identifier: DOID:0070804
Synonyms: LBDD
Parent terms: is a autosomal recessive disease; is a syndrome; is a lung disease; is a Developmental Disabilities
Evidence codes: IEA electronic annotation

Associated genes (1):
- CSC1 (Csc1p): implicated via orthology, IEA based on TMEM63B (Hsa)
